# protein serine/threonine phosphatase activity

Organism: Xenopus tropicalis
Source: Gene Ontology annotations
Aspect: molecular function
Evidence codes: IBA biological aspect of ancestor; IEA electronic annotation; ISS sequence or structural similarity

Catalysis of the reaction: protein serine phosphate + H2O = protein serine + phosphate, and protein threonine phosphate + H2O = protein threonine + phosphate.

Genes annotated directly (3):
- ctdnep1 (CTD nuclear envelope phosphatase 1): enables, IEA; ISS; IBA
- ctdspl2 (CTD small phosphatase like 2): enables, IEA; ISS
- ppp1cc (protein phosphatase 1, catalytic subunit, gamma isozyme): enables, IEA; ISS; IBA

Genes annotated directly: enables, IEA (49):
cpped1, ctdp1, ctdsp1, ctdsp2, ctdspl, dusp1, dusp10, dusp12, dusp13b, dusp13b.2, dusp13b.3, dusp14, dusp18, dusp19, dusp22, dusp22a, dusp23, dusp26, dusp28, dusp29, dusp3, dusp4, dusp5, dusp6, dusp7,
dusp9, epm2a, mtmr3, mtmr4, pdp1, pdp2, phlpp1, phlpp2, ppm1j, ppm1k, ppp1r2, ppp2r1a, ppp2r1b, ppp3ca, ppp3cb, ppp3cc, ppp3r1, pten, ptpmt1, rpap2, ssh1, ssh2, ssh3, ssu72

Genes annotated directly: enables, IEA; IBA (25):
- cdc14a (cell division cycle 14A)
- cdc14b (cell division cycle 14B)
- ilkap (ILK associated serine/threonine phosphatase)
- pgam5 (PGAM family member 5, serine/threonine protein phosphatase, mitochondrial)
- pp2d1 (protein phosphatase 2C like domain containing 1)
- ppef1 (protein phosphatase, EF-hand calcium binding domain 1)
- ppef2 (protein phosphatase, EF-hand calcium binding domain 2)
- ppm1a (protein phosphatase, Mg2+/Mn2+ dependent 1A)
- ppm1b (protein phosphatase, Mg2+/Mn2+ dependent 1B)
- ppm1d (protein phosphatase, Mg2+/Mn2+ dependent 1D)
- ppm1e (protein phosphatase, Mg2+/Mn2+ dependent 1E)
- ppm1f (protein phosphatase, Mg2+/Mn2+ dependent 1F)
- ppm1g (protein phosphatase, Mg2+/Mn2+ dependent 1G)
- ppm1h (protein phosphatase, Mg2+/Mn2+ dependent 1H)
- ppm1l (protein phosphatase, Mg2+/Mn2+ dependent 1L)
- ppp1ca (protein phosphatase 1, catalytic subunit, alpha isozyme)
- ppp1cb (protein phosphatase 1, catalytic subunit, beta isozyme)
- ppp2ca (protein phosphatase 2 catalytic subunit alpha)
- ppp2cb (protein phosphatase 2, catalytic subunit, beta isozyme)
- ppp4c (protein phosphatase 4 catalytic subunit)
- ppp5c (protein phosphatase 5, catalytic subunit)
- ppp6c (protein phosphatase 6, catalytic subunit)
- pptc7 (PTC7 protein phosphatase homolog)
- tab1 (TGF-beta activated kinase 1/MAP3K7 binding protein 1)
- ublcp1 (ubiquitin like domain containing CTD phosphatase 1)

Further genes annotated to more specific terms (1):
pabir3

Identifier: GO:0004722
Synonyms: serine/threonine specific protein phosphatase activity
Parent terms: is a phosphoprotein phosphatase activity
Child terms with annotated genes: calcium-dependent protein serine/threonine phosphatase activity (3); [pyruvate dehydrogenase (acetyl-transferring)]-phosphatase activity (2); RNA polymerase II CTD heptapeptide repeat phosphatase activity (7)
